Experiment (factor, cell type, genome): CREB1 A549 HG19
Species: Homo sapiens
Database: ChEA3, ENCODE ChIP-seq library
Content: genes bound by the factor in one ENCODE ChIP-seq experiment

Putative targets (1016):
AAGAB AARS1 AARS2 AASS ABHD17A ABHD2 ABT1 ACOT8 ACP1 ACSF3 ACSL3 ACTN4 ACTR1B ACTR8 ADAT1 ADPGK ADPRS ADRB2 AFF4 AFG3L2 AGGF1 AGO3 AHI1 AIMP2 AIP
AKAP17A AKAP8L AKAP9 AKIRIN1 AKR1B1 ALDH3A1 ALG2 ALKBH2 AMDHD2 ANKS3 AP3B1 AP4M1 APBA3 APBB3 API5 APLP2 ARF1 ARFGAP1 ARFGEF2 ARFIP1 ARIH2 ARL4D ARMCX3 ARMCX6 ARRB2
ARRDC2 ASB13 ASCC3 ASL ASPH ATF6B ATG14 ATP13A1 ATP13A2 ATP1A1 ATP1B3 ATP5F1B ATP6V0D1 ATP6V0E1 ATP6V1H ATPAF1 ATR ATXN1L AUP1 B2M BAX BAZ1B BBS1 BBS7 BBX
BCKDK BCL2L2 BCL2L2-PABPN1 BCLAF1 BET1 BIRC5 BIVM BLOC1S5 BLOC1S5-TXNDC5 BLTP3A BOLA3 BORCS5 BRAP BRCA1 BRMS1 BSCL2 BTBD6 BTN2A2 BTN2A3P BUB1B BYSL C1GALT1C1 C1RL CAB39 CALU
CANT1 CATSPER2P1 CBR4 CC2D1A CCDC126 CCDC13 CCDC138 CCDC169 CCDC169-SOHLH2 CCDC43 CCN1 CCNA2 CCT4 CCT6B CCZ1B CD47 CD74 CDC23 CDC26 CDC73 CDCA5 CDK11A CDK11B CDK7 CDKAL1
CDR2 CEBPG CEBPZ CENPF CEP55 CEP70 CEP78 CEP83 CFAP263 CGB1 CHCHD1 CHD8 CHERP CHMP1B CHMP6 CHTF18 CHTF8 CHUK CIAO1 CIAO2B CIRSR CIT CITED2 CKAP2L CLCN7
CLEC16A CLTB CNOT4 COA3 COA4 COA5 COASY COG2 COG8 COMMD2 COPS2 COPS7B COPS9 COQ5 COX6B1 CPEB3 CRBN CRLF3 CRYBB2P1 CSNK1A1 CSNK1G3 CSTF1 CSTF2 CUEDC2 CWC15
DAAM1 DBT DCAF16 DCTN2 DCTN5 DCUN1D5 DDX39A DDX51 DELE1 DHCR7 DHDDS DHODH DHRS1 DHRS7B DHX15 DHX34 DIAPH3 DISP1 DLGAP5 DMAP1 DNAAF5 DNAJA1 DNAJA2 DNAJC14 DNTTIP1
DOP1A DPH3 DPP3 DR1 DRAP1 DTWD2 DUS1L DUS4L DUSP10 DUSP5 DVL2 ECD EDC4 EDEM1 EFCAB6 EFL1 EGR4 EHD1 EIF1AY EIF2D EIF3D EIF3E EIF3G EIF3H EIF3I
EIF4EBP3 EIF5 ELAC1 ELP2 ELP4 EMC4 EMP2 ENTPD5 EP400 EPG5 EPHA2 EPM2AIP1 ERCC5 ERGIC2 ERICH1 ERLEC1 ERLIN1 ERLIN2 ERN1 ERV3-1 ESS2 ESYT2 ETFA ETFDH ETV5
EXD2 EXOC2 EXOC4 EXOG EXOSC3 EXOSC6 EXOSC9 EYA3 FAF1 FAHD2B FAM114A2 FAM131A FAM149B1 FAM50A FAM8A1 FANCD2 FANCI FASTKD3 FASTKD4 FBF1 FBXL6 FBXO24 FBXO34 FBXO4 FBXO46
FBXW9 FIP1L1 FKBP15 FKBP7 FLRT3 FOSL1 FOXL2 FUNDC1 FYCO1 FYRD1 GABPA GANAB GAPDHS GART GATB GATC GBF1 GCN1 GDAP2 GEMIN5 GET4 GFM1 GFPT1 GGCX GGPS1
GLE1 GLI4 GLRX3 GM2A GMDS GMPPB GMPR2 GNAI3 GNB1 GNB2 GNPTG GOLGA1 GOLPH3 GOLPH3L GOSR1 GPALPP1 GPATCH4 GPHRB GPSM2 GRAMD1C GSTCD GTF2H3 GTPBP4 GYS1 H2AC15
H2AZ1 H2BC13 H2BC21 HABP4 HARS2 HAUS2 HAUS5 HDAC3 HDAC8 HEATR1 HIGD1A HIGD2B HLA-E HLF HMGA1 HMGCL HMGXB3 HNRNPA1L2 HNRNPH2 HNRNPU HNRNPUL1 HPS4 HS1BP3 HSF2BP HSPA9
HSPH1 HTATSF1 IARS1 IER5L IFT81 IK IMPDH2 INO80B INO80B-WBP1 INPP5B INSL4 INTS12 INTS5 INTS9 IPPK IQCB1 IQCC IQGAP3 IRAG1-AS1 ISCU ISG20 ISM1 JRK KANSL2 KBTBD6
KCTD18 KCTD5 KDM3B KIAA0825 KIAA1143 KIF16B KIF18A KIF4A KLHDC3 KLHDC4 KLHL24 KRABD4 KTI12 LARS2 LCMT1 LEMD2 LHX2 LINC00482 LINC00526 LITATS1 LLPH LMBR1L LMTK2 LOH12CR2 LPXN
LRRC40 LRRC47 LRRC57 LRRC8A LRRC8B LRWD1 LSM10 LTO1 LUC7L3 LYSMD1 MAD1L1 MAFF MAFK MANBAL MAP3K7 MAPKAP1 MARCHF5 MARCHF6 MARCHF7 MARCKS MARS1 MBIP MCCC1 MCRIP1 MCRS1
MECR MED15 MED21 MED27 MED6 MED8 MEG3 MESD METTL15 METTL2A METTL2B MFAP3 MFN1 MGAT4B MIEN1 MINDY1 MINK1 MIPEP MIR3175 MIR320A MIR3928 MIS18BP1 MIX23 MKNK2 MLPH
MLX MND1 MON2 MPI MRE11 MRM2 MRM3 MRPL14 MRPL15 MRPL2 MRPL20 MRPL39 MRPL44 MRPL45P2 MRPL52 MRPL55 MRPL9 MRPS10 MRPS14 MRPS15 MRPS16 MRPS17 MRPS24 MRPS26 MRPS33
MRPS35 MRPS7 MTERF2 MTERF4 MTF1 MTG1 MTG2 MTHFD1L MYCBPAP MYSM1 NAA20 NAA50 NABP1 NANP NANS NAPB NAT9 NCAPH2 NDOR1 NDUFA12 NDUFA13 NDUFA2 NDUFA5 NDUFA7 NDUFA9
NDUFAB1 NDUFAF1 NDUFAF4 NDUFB6 NDUFB8 NDUFV1 NEAT1 NECAP1 NEDD1 NEU1 NFAT5 NGRN NHLRC1 NIF3L1 NIPSNAP2 NLRX1 NOB1 NOC2L NOL10 NOP10 NOSIP NPHP4 NQO1 NR4A2 NRDC
NRIP3 NSL1 NSMCE1 NSUN5 NSUN6 NUBPL NUCLEOLIN NUDT1 NUDT13 NUDT16L1 NUP214 NUS1 OGDHL OLA1 OPA1 ORC1 ORC3 ORC5 OSGEP OSTM1 OTUD7B OXSM PABIR1 PABIR2 PABIR3
PACRGL PAFAH2 PALB2 PAPOLA PARL PARN PARP1 PBK PCMT1 PDE4A PDHA1 PDIA4 PDIA5 PEBP1 PEDS1 PEDS1-UBE2V1 PER1 PEX11G PEX3 PEX6 PFDN1 PGAM5 PGAP2 PGS1 PHB2
PHYH PI4KA PIGL PILRB PIM3 PITHD1 PLBD2 PLEKHM1P1 PLEKHM3 PLPP5 PMM2 PMVK POFUT2 POGLUT2 POLD3 POLDIP2 POLR1E POLR1F POLR2C POLR2J4 POLR2K POLR3A POLRMT POP4 POP7
POR PPHLN1 PPIB PPP2CB PPP2R5E PRAME PRECSIT PRIM1 PRIM2 PRKAB1 PRKCSH PRKRA PRKRIP1 PRPF3 PRPF38B PSKH1 PSMA6 PSMA7 PSMC1 PSMD7 PSMD9 PSMG3 PSMG3-AS1 PTCD1 PTDSS2
PTGES3 PTMS PTPN1 PTPRU PTRH1 PUS3 PUS7L PVT1 PWP2 QSOX2 R3HDM4 RAB24 RAB5C RABEP1 RABEP2 RABL2A RABL2B RAD54L RAF1 RANBP2 RARS1 RASD1 RB1 RB1CC1 RBAK
RBL2 RBM15B RBM19 RBM39 RBM8A RBMS2 RBSN RCHY1 RELA RFWD3 RFX2 RGS2 RIDA RING1 RLF RMDN3 RND3 RNF126 RNF141 RNF185 RNF24 RNF41 RNMT RNU11 RPA2
RPL14 RPL22 RPL22L1 RPL24 RPL30 RPL31 RPL36A RPL36A-HNRNPH2 RPL37 RPL37A RPL38 RPL41 RPL5 RPL8 RPS10 RPS10-NUDT3 RPS27 RPS7 RPS9 RPTOR RRN3 RRP1 RRP7A RRP8 RSAD1
RSL1D1 RTL8A RTL8C RUNDC3A RWDD2A S100PBP SACM1L SAMM50 SAR1B SASS6 SAT2 SAV1 SBDSP1 SC5D SCFD1 SCLT1 SDAD1 SDCBP SDF2 SDF4 SDHC SEC22B SEC23A SEC23IP SEC31A
SEC61G SELENOK SENP2 SEPTIN10 SEPTIN7P2 SERINC1 SF3B5 SFPQ SGO1 SGTA SKA3 SKP1 SKP2 SLC10A7 SLC17A5 SLC20A1 SLC25A29 SLC25A5-AS1 SLC2A12 SLC30A5 SLC30A6 SLC35A1 SLC35A3 SLC37A3 SLC38A10
SLC39A13 SLC4A2 SLC52A2 SLC66A2 SLC7A5 SLFN11 SLFN5 SMARCAL1 SMC5 SMG5 SMG8 SNAP25 SNAPC1 SNAPC5 SNAPIN SNHG12 SNHG7 SNRK SNRNP200 SNRPA1 SNRPB SNU13 SNX19 SOX9 SPAG5
SPG7 SPIN3 SPNS1 SPRYD4 SPTY2D1 SRGAP3 SRGN SRP19 SRRD SRRM3 SRSF11 SRSF3 SSBP3 SSR3 SSRP1 STAT6 STIMATE STIMATE-MUSTN1 STK16 STK38L STOM STOML1 STX18 STXBP2 SUGT1P1
SUMO1 SURF4 SURF6 SYCE2 SYF2 SYP TAF10 TAF11 TAF13 TAF1C TAF1D TAMM41 TAPT1-AS1 TATDN3 TBC1D15 TBCCD1 TBL3 TBX20 TCEA1 TCEAL3 TCEAL8 TEKT1 TEX261 TFIP11 TGFB1
THAP6 THOC2 THOC5 TIMM8B TINF2 TIPARP TJAP1 TK1 TM9SF1 TMED7 TMED7-TICAM2 TMEM101 TMEM120B TMEM126A TMEM150A TMEM161A TMEM161B TMEM203 TMEM208 TMEM214 TMEM219 TMEM33 TMEM39A TMEM41A TMEM8B
TMEM94 TMEM97 TMF1 TMSB10 TMSB4X TNFRSF10D TNFRSF21 TOMM22 TOR1AIP2 TP53INP1 TP53TG1 TPCN2 TPD52L2 TPP1 TPRKB TPST2 TPT1 TRAIP TRAK2 TRAPPC10 TRAPPC11 TRAPPC6B TRIM37 TRMT10B TRMT10C
TRMT44 TRMT61A TRNP1 TSEN15 TSFM TSLIG3B TSN TSPYL4 TTC28-AS1 TTC8 TTK TTPAL TUBE1 TUFM TUSC2 TXLNG TYW2 UAP1 UBA52 UBALD1 UBAP1 UBE2A UBE2F UBE2F-SCLY UBE2T
UBE2V1 UBE2V2 UBE2W UBE4A UBR1 UBR7 UBXN1 UCHL5 UEVLD UFSP2 ULK3 ULK4 UNC45A UNC50 UNC79 UNC93B1 UQCRFS1 USF1 USP2 USP3 UTP23 UTP4 UTP6 VAC14 VCPKMT
VEZT VPS18 VPS25 VPS29 VPS33A VPS33B VPS72 VRK1 VTI1B VTRNA1-2 WAPL WDFY1 WDR25 WDR35 WDR48 WFDC3 WIPI2 XBP1 XPC XPO4 XTBD1 YBEY YIPF2 YTHDC1 YTHDF1
ZBTB3 ZBTB33 ZBTB40 ZBTB43 ZBTB49 ZC3H10 ZC3H11A ZC3H12A ZCCHC9 ZCRB1 ZDHHC16 ZDHHC3 ZDHHC4 ZFP62 ZFYVE1 ZFYVE27 ZNF112 ZNF121 ZNF160 ZNF169 ZNF17 ZNF205 ZNF222 ZNF234 ZNF235
ZNF252P ZNF26 ZNF304 ZNF32 ZNF324 ZNF324B ZNF333 ZNF354A ZNF37A ZNF37BP ZNF419 ZNF426 ZNF449 ZNF451 ZNF461 ZNF470 ZNF502 ZNF512 ZNF546 ZNF554 ZNF562 ZNF576 ZNF589 ZNF614 ZNF627
ZNF680 ZNF696 ZNF70 ZNF707 ZNF767P ZNF772 ZNF776 ZNF778 ZNF791 ZNF830 ZNF846 ZSCAN12 ZSWIM1 ZW10 ZWILCH ZXDC
